Organism: Homo sapiens
Source: Human Phenotype Ontology gene annotations

Genes with this phenotype in their diseases (1):
- HYLS1 (HYLS1 centriolar and ciliogenesis associated): hydrolethalus syndrome 1 (OMIM:236680, 42/56)

Phenotype: Cleft in skull base
A bony defect in the skull base.
Identifier: HP:0009752
Synonyms: Cleft in cranial base
Parent terms: is a Abnormal skull base morphology
